Organism: Caenorhabditis elegans
Source: WormEnrichr library Coexpression Predicted GO Biological Process 2018
Set type: genes predicted for the term from their co-expression with genes already linked to it

Genes (200):
aat-5, abts-3, acr-19, acy-1, acy-2, aex-3, aex-6, amt-3, avr-14, B0198.3, bug-1, cab-1, cal-4, camt-1, cat-1, cca-1, ccb-1, cccp-1, cdk-14, cdka-1, ceh-24, cfi-1, cha-1, che-12, che-3,
cho-1, ckk-1, ckr-2, clip-1, cmk-1, cpna-4, cpna-5, daf-37, daf-5, dgk-1, dlk-1, dop-1, dop-2, dop-3, dop-5, dyc-1, dyn-1, eat-4, egl-10, egl-19, egl-2, egl-21, egl-47, egl-8, exc-7,
F10E7.9, F21D12.3, F54C9.7, feh-1, flp-1, flp-18, flp-9, frm-3, gar-1, gar-2, gar-3, gbb-1, gbb-2, glc-3, glr-1, glr-3, glr-5, gnrr-4, gpa-2, gpa-3, gpa-7, gpcp-1, grk-2, hda-4, hif-1,
hlh-30, ida-1, jnk-1, jph-1, K09E9.4, kcc-2, kcnl-2, kin-1, kin-2, kin-29, klu-1, kvs-1, lad-2, lgc-38, lgc-39, lgc-41, lgc-46, lgc-50, lgc-55, lgc-56, lgc-57, lgc-58, lin-14, lin-2, lron-14,
M03C11.1, madd-4, mapk-15, marc-5, mec-1, mec-18, mec-2, mec-4, mec-9, mgl-2, mgl-3, nca-2, ncx-4, nlg-1, nlp-14, npr-16, npr-18, npr-27, npr-3, olrn-1, pag-3, pde-1, pde-3, pde-4, pdfr-1,
plc-1, plx-2, ptl-1, ptp-3, qui-1, rab-3, rbf-1, rga-6, rimb-1, rpm-1, sad-1, saeg-1, sbt-1, scd-2, sem-4, ser-2, slo-1, slo-2, snf-11, sng-1, snn-1, snt-1, snt-3, snt-4, sol-1,
sta-1, stn-1, sulp-1, syd-1, syg-1, tag-180, tax-6, tbc-16, tbc-8, tmc-1, tom-1, tpa-1, trk-1, trp-1, trp-2, twk-17, twk-39, twk-43, twk-7, tyra-3, ubc-17, ubc-21, unc-10, unc-103, unc-104,
unc-13, unc-14, unc-16, unc-17, unc-18, unc-2, unc-25, unc-31, unc-36, unc-41, unc-43, unc-47, unc-49, unc-53, unc-58, unc-64, unc-7, unc-70, unc-73, unc-77, unc-79, unc-80, unc-9, zag-1, zfh-2

Gene list: regulation of synaptic transmission, cholinergic (GO:0032222)
